Organism: Homo sapiens
Source: Harmonizome dataset Pathway Commons Protein-Protein Interactions
Set type: interacting protein
Association: protein-protein associations from low-throughput or high-throughput protein-protein interaction data
Measurement: association by data aggregation

Genes (9):
ACIN1, ATOX1, CLU, COMMD1, CP, GLRX, PDZD11, SOD3, UBC

Set: ATP7A
ATPase, Cu++ transporting, alpha polypeptide. This gene encodes a transmembrane protein that functions in copper transport across membranes. This protein is localized to the trans Golgi network, where it is predicted to supply copper to copper-dependent enzymes in the secretory pathway. It relocalizes to the plasma membrane under conditions of elevated extracellular copper, and functions in the efflux of copper from cells. Mutations in this gene are associated with Menkes disease, X-linked distal spinal muscular atrophy, and occipital horn syndrome. Alternatively-spliced transcript variants have been observed. [provided by RefSeq, Aug 2013] (NCBI Entrez Gene Database, 538)
Link: http://www.ncbi.nlm.nih.gov/gene/538
